Organism: Homo sapiens
Source: Probes & Drugs

Targets (4):
- TGR: biochemical pActivity 5.55
- GSTO1 (glutathione S-transferase omega 1): inhibitor; covalent; biochemical pActivity 7.55
- RORC (RAR related orphan receptor C): biochemical pActivity 4.45
- MAPT (microtubule associated protein tau): biochemical pActivity 4.65

Compound: ML175
